MP_ABNORMAL_RECTUM_MORPHOLOGY
Mus musculus, MSigDB 2026.2.Mm, Mammalian Phenotype Ontology

any structural anomaly of the terminal portion of the intestinal tube adjacent to the anus

Exact source: MP:0000492

Members (43):
Pcsk5 Apc Plau Smad3 Sall4 Il2 Hoxa13 Hoxd13 Tfr2 Fgf10 Loxl1 Trp63 Efemp1 Il10 Muc2 Tle4 Araf Runx1t1 Raph1 Mark2 Ltbp4 Mgat2 Gdf11 Gt(ROSA)26Sor Axin1
Kcnn4 Errfi1 Fgfr2 Krt8 Jak3 Plg Il6st Abl1 Frem1 Gnai2 Rit1 Nfil3 Chtop Rad23b Ahr Slc26a3 Agr2 Wnt5a
